Organism: Homo sapiens
Source: DisGeNET, all sources
Class: Disease or Syndrome

Score 0.1 to 0.3 (14):
FAS, C4A, CCR1, HLA-B, IL10, IL12A, MEFV, STAT4, TLR4, KLRC4, ERAP1, IL23R, UBAC2, IL12A-AS1

Score below 0.1, mostly text-mined (42):
SMUG1, SLC9A6, PRF1, FN1, VWF, SERPINH1, TNF, TNIP1, AMBP, APC, APRT, SERPINC1, CALCA, CALCR, CALR, CS, DNASE1, F5, FBN1, FCGR2A, G6PD, GP1BA, HCCS, HSPD1, IL1A,
MFAP1, MMP2, MMP9, MUC7, ODC1, CCL3, SLC6A8, TIMP2, TNFRSF1B, UROD, PRAME, PHF20, SMOX, ARHGEF40, CHPT1, DHDDS, SESTD1

Disease: Endocarditis
UMLS: C0014118
